ghsr
Homo sapiens, Harmonizome dataset GeneRIF Biological Term Annotations

growth hormone secretagogue receptor. This gene encodes a member of the G-protein coupled receptor family. The encoded protein may play a role in energy homeostasis and regulation of body weight. Two identified transcript variants are expressed in several tissues and are evolutionary conserved in fish and swine. One transcript, 1a, excises an intron and encodes the functional protein; this protein is the receptor for the Ghrelin ligand and defines a neuroendocrine pathway for growth hormone release. The second transcript (1b) retains the intron and does not function as a receptor for Ghrelin; however, it may function to attenuate activity of isoform 1a. Mutations in this gene are associated with autosomal idiopathic short stature.[provided by RefSeq, Apr 2010] (NCBI Entrez Gene Database, 2693)

Set type: biological term
Association: gene-biological term associations from literature-supported statements describing functions of genes
Measurement: association by literature curation

Genes (8):
- ADIPOQ (adiponectin, C1Q and collagen domain containing)
- GHSR (growth hormone secretagogue receptor)
- TCF7L2 (transcription factor 7 like 2)
- CORT (cortistatin)
- GHRL (ghrelin and obestatin prepropeptide)
- PPARG (peroxisome proliferator activated receptor gamma)
- ENPP1 (ectonucleotide pyrophosphatase/phosphodiesterase 1)
- ADORA2B (adenosine A2b receptor)
